cytoplasmic pattern recognition receptor signaling pathway
Bos taurus, Gene Ontology annotations

The series of molecular signals initiated by the binding of a ligand from another organism to a cytoplasmic pattern recognition receptor (PRR). PRRs bind pathogen-associated molecular pattern (PAMPs), structures conserved among microbial species.

Identifier: GO:0002753
Synonyms: cytoplasmic pathogen receptor signaling pathway; cytoplasmic pattern recognition receptor signalling pathway; cytoplasmic PRR signaling pathway; cytosolic PAMP receptor signaling pathway; cytosolic pattern recognition receptor signaling pathway
Parent terms: is a pattern recognition receptor signaling pathway; is a intracellular receptor signaling pathway
Child terms with annotated genes: nucleotide-binding domain, leucine rich repeat containing receptor signaling pathway (8); RIG-I signaling pathway (1); MDA-5 signaling pathway (1); endolysosomal toll-like receptor signaling pathway (15); cGAS/STING signaling pathway (3); inflammasome-mediated signaling pathway (3)
Aspect: biological process
Evidence codes: IBA biological aspect of ancestor; IEA electronic annotation; ISS sequence or structural similarity

Genes annotated directly (2):
- TIFA (TRAF interacting protein with forkhead associated domain): involved in, ISS; IBA
- TRAF3IP3 (TRAF3 interacting protein 3): involved in, IBA; IEA

Genes annotated directly: involved in, IEA (7):
ALPK1, DHX58, IRF7, MAVS, STING1, TBK1, TRAF6

Further genes annotated to more specific terms (28):
NLRP3, TLR3, IFIH1, NLRP1, INAVA, NR1H4, LACC1, TLR9, NOD2, RIPK2, PYCARD, TLR7, DDX41, HMGB1, IRF5, RNF135, OTULIN, TLR8, TNIP2, MYD88, HAVCR2, IRAK4, IRAK1, UNC93B1, TICAM1,
NOD1, RNF34, CGAS
